retinal dystrophy and obesity
Homo sapiens, GenCC gene-disease validity submissions

Identifier: MONDO:0014522

Genes (1):
- TUB (TUB bipartite transcription factor): limited (autosomal recessive, Ambry Genetics); moderate (autosomal recessive, Genomics England PanelApp); strong (autosomal recessive, Labcorp Genetics (formerly Invitae)) PMID:2250094 PMID:8612280; limited (autosomal recessive, G2P) PMID:24375934; 1 more
